Gene list: Gout and other crystal arthropathies
Species: Homo sapiens
Database: Enrichr library PheWeb 2019
Set type: genes mapped to variants associated with a trait
Resource: http://pheweb.sph.umich.edu/

Genes (16):
- MOGAT1 (monoacylglycerol O-acyltransferase 1)
- PKN2 (protein kinase N2)
- PODXL (podocalyxin like)
- ABCG2 (ATP binding cassette subfamily G member 2 (JR blood group))
- MAP1LC3B2 (microtubule associated protein 1 light chain 3 beta 2)
- BICC1 (BicC family RNA binding protein 1)
- EGFR (epidermal growth factor receptor)
- PKD2 (polycystin 2, transient receptor potential cation channel)
- TCL1B (TCL1 family AKT coactivator B)
- PHACTR3 (phosphatase and actin regulator 3)
- GABRB3 (gamma-aminobutyric acid type A receptor subunit beta3)
- SLC8A1 (solute carrier family 8 member A1)
- UTRN (utrophin)
- TLE1 (TLE family member 1, transcriptional corepressor)
- IGSF10 (immunoglobulin superfamily member 10)
- PAX5 (paired box 5)
